Organism: Rattus norvegicus
Source: Gene Ontology annotations
Aspect: biological process
Evidence codes: ISO sequence orthology; ISS sequence or structural similarity

Genes annotated directly (2):
- Eng (endoglin): involved in, ISO
- Tgfb3 (transforming growth factor, beta 3): involved in, ISS; ISO

GO term: detection of hypoxia
The series of events in which a stimulus indicating lowered oxygen tension is received by a cell and converted into a molecular signal. Hypoxia, defined as a decline in O2 levels below normoxic levels of 20.8 - 20.95%, results in metabolic adaptation at both the cellular and organismal level.
Identifier: GO:0070483
Synonyms: detection of reduced oxygen levels
Parent terms: is a response to hypoxia; is a detection of oxygen
